# BIOCARTA_SODD_PATHWAY

Organism: Homo sapiens
Source: MSigDB C2, Enrichment Map gene sets

Genes (10):
TRADD, FADD, BAG4, BIRC3, TNF, CASP8, TNFRSF1B, RIPK1, TNFRSF1A, TRAF2
